# GOBP_NEURON_MATURATION

Organism: Homo sapiens
Source: MSigDB 2026.2.Hs, GO biological process

neuron maturation

Members (37):
ACTL6B, ADGRB3, AGRN, ANKS1A, APP, B4GALT5, B4GALT6, BCL11A, C1QA, C3, CLN5, CNTN2, CNTNAP2, CX3CL1, DLG2, EDNRA, EDNRB, EPHA8, FARP2, KCNB1, KCNIP2, KDM1A, LGI4, LRRC7, LRRK2,
MAP3K13, MTCH1, MYOC, NDRG4, NRCAM, PICK1, RND1, SCARF1, SCLT1, SMIM45, SPTBN4, SRRM4

Exact source: GO:0042551
